Organism: Mus musculus
Source: MSigDB 2026.2.Mm, Mammalian Phenotype Ontology

Members (147):
1700016L21Rik, Abraxas2, Adam17, Adamdec1, Ager, Aim2, Apba3, Arid5a, AW112010, Bbs12, Brcc3, C3, C3ar1, C5ar1, C9orf72, Card11, Casp4, Ccdc92, Ccr1, Ccr3, Cd14, Cd19, Cd28, Cd44, Cebpb,
Clec4d, Clec4e, Clec7a, Clic4, Ctsc, Cxcl16, Cxcl5, Enpp2, F2rl1, F3, Fcer1a, Ffar2, Flt3, Foxn1, Foxo1, Gata1, Gbp5, Gimap5, Hdac6, Hectd3, Hspb8, Icos, Ifi204, Ifi35, Ifit2,
Ifngr1, Il10, Il12a, Il13, Il13ra2, Il18, Il1a, Il1b, Il1r1, Il1rn, Il2, Il22, Il5, Il6, Il6ra, Irak2, Irak4, Irf1, Irf5, Jmjd8, Klhdc10, Klra17, Lacc1, Ldlr, Lep,
Lrrc19, Lrrc8e, Map3k14, Mapkapk2, Mavs, Mbl1, Mcpt1, Mif, Mmp25, Mmp9, Ms4a7, Msmp, Mstn, Mtfmt, Myd88, Nfatc2ip, Nfe2l2, Nfkb1, Nfkbib, Nkg7, Nlrp3, Nlrp6, Nmi, Nmu, Npy1r,
Parp1, Peli1, Peli2, Pglyrp2, Pilrb1, Prkab1, Prkce, Ptgs2os, Pycard, Rasal3, Relb, Retnlb, Rhbdf2, S100a9, Selenov, Serpine1, Sgms1, Siglec1, Siglech, Slc15a4, Slc6a14, Smg1, Snx8, Spp1, Sra1,
Stat4, Sting1, Thbd, Ticam1, Tlr2, Tlr4, Tnf, Tnfrsf1a, Tollip, Tradd, Trim41, Trpm2, Tslp, Txndc2, Unc93b1, Usp20, Xaf1, Zcchc3, Zdhhc1, Zdhhc11, Znfx1, Zranb1

Gene set: MP_DECREASED_CIRCULATING_CYTOKINE_LEVEL
reduction in the blood levels of any of the non-antibody proteins made by inflammatory leukocytes and some non-leukocytic cells that affect the behavior of other cells
Exact source: MP:0014494
